bone structure disease
Rattus norvegicus, Rat Genome Database disease ontology annotations

A bone disease that has material basis in an abnormality in the location or function of the skeletal structure.

Identifier: DOID:0080010
Synonyms: ABNORMAL BONE STRUCTURE
Parent terms: is a bone disease
Child terms with annotated genes: scoliosis (308); bone deterioration disease (50); spondylosis (6); spondylolysis (4); spondylolisthesis (1); Spinal Curvatures (338)
Further genes annotated only to more specific terms: 381
Evidence codes: ISO sequence orthology; ISS sequence or structural similarity

Genes annotated directly (11):
- Col1a1 (collagen type I alpha 1 chain): ISO from ClinVar PMID:25741868
- Ghr (growth hormone receptor): ISO from ClinVar PMID:15055350
- Iars2 (isoleucyl-tRNA synthetase 2, mitochondrial): ISO from ClinVar PMID:25741868
- Mecp2 (methyl CpG binding protein 2): ISO from ClinVar PMID:25741868
- Nbas (NBAS subunit of NRZ tethering complex): ISO from ClinVar PMID:25741868
- Polr3b (RNA polymerase III subunit B): ISO from ClinVar PMID:22036172
- Postn (periostin): ISS from MouseDO
- Prelp (proline and arginine rich end leucine rich repeat protein): ISO from ClinVar PMID:25741868
- Ptpn11 (protein tyrosine phosphatase, non-receptor type 11): ISO from ClinVar PMID:11704759
- Qrfpr (pyroglutamylated RFamide peptide receptor): ISS from MouseDO
- Sec24d (SEC24 homolog D, COPII component): ISO from ClinVar PMID:16199547
